Kinase: HIPK2 (homeodomain interacting protein kinase 2)
Organism: Homo sapiens
Source: KEA3, prePPI library
Content: binding partners predicted by PrePPI

Interacting proteins (1112):
SOD2, TRIM33, TF, PROX1, PLK1, CYLD, GRIN2D, ASAP1, FBXO6, EIF4G1, EIF2AK2, AP2A2, FKBP8, ROR2, MAP4K2, ITSN1, THOC7, MYLK2, TRAF6, CD81, JAK2, ZMIZ1, MIDEAS, ABL2, PCSK6,
TICRR, CARD9, TRPV4, CD27, MYC, SH2B2, CTNNB1, VAPB, KRAS, FLT4, GABPB2, MAP3K4, HRAS, SKOR1, DEDD2, CDC42BPB, HOXD8, CDK5R2, MKNK1, BRSK1, FYN, SLK, RPGRIP1L, SLX4, CASP10,
ZBTB16, SCN8A, TAP1, TOPORS, MAP2K1, TRIO, KIT, BARX2, RB1CC1, GDF5, SIK1, GABPB1, BAX, USF2, EMSY, BRD4, PBX1, PRKAR2A, HHEX, BMI1, PAK5, HDAC4, ECT2, HOXA2, ITK,
PPARGC1A, CDK5R1, AR, BMPR1B, TP53I3, PTPN1, ADRA1B, CHRD, GRK4, MAP3K21, FGF10, EIF2AK1, BAMBI, ADNP, PLCG2, TP73, INTS1, AXIN2, CCNY, CAV3, PRKACB, TSC2, ERCC6, TCAP, CTNNBIP1,
TRIB3, AURKA, CD44, INVS, FGF19, ASPG, MIF, SUMO2, MBP, HTRA2, GLI1, ELK1, STAT5B, RPS6KA4, CREB3L2, TRMT1L, SART1, CHRNA4, MAPK8IP3, USP7, SMAD2, MSH6, THOC3, MAST4, CD209,
NEK11, HOXD3, DEDD, SGK1, TERF2, GLRA1, EHMT1, CCL1, HSP90AA1, IL26, BCL9, FGFR4, DYRK1A, PRKAR2B, TRADD, GLI2, ZFYVE16, TTBK2, AXIN1, LRRK2, RAF1, ITGB3, DLG4, CD28, IL1B,
MYBL1, CSNK1E, SRC, EPHA7, SETX, SH2D3A, HIPK2, VAV3, RPS6KB2, SOCS1, TSSK4, RUNX1T1, RPS6KB1, PRKACG, ZAP70, TCF7L2, STAT6, STK32C, CHAT, SKI, KLK8, UBN1, PPM1A, BDNF, MAP3K1,
NGF, PRKX, UBE2D1, SMAD7, DMPK, MAPK8IP1, CSNK2A3, OTOG, RHOC, PDGFRA, SCYL2, NDST1, BMPR1A, MAP3K6, HBEGF, MB, CBX4, RCOR1, AATF, HTATSF1, PTPN11, GRK2, MSX1, EID2, CXCR4,
AMHR2, EPS8, ACVR1, EN1, BMP7, THBS1, HSPA5, MMS19, MADD, CCL4, HOXC4, VWC2, POU4F3, GBX2, MDC1, POU5F1, HOXD12, NR2F2, WFS1, NTSR1, TWSG1, AFP, MIER1, HMGA1, WNT16,
PBX3, CHEK2, RYK, OTX2, CDC42BPA, NCOA6, GCLC, MECOM, CAMK2A, MAST2, HOXA1, OXSR1, NRIP1, MAPK8, PIK3CA, UBE2I, PRKDC, MAP3K20, RBM38, EPB41L5, FGFR1, SOS1, ALX3, DYRK1B, DCAF7,
MAPK11, YWHAH, APOA5, SIX4, FBXO3, KMT2A, ALYREF, AGER, ITGA1, GAB2, CMA1, ABL1, SMAD4, PINK1, CCND3, HOXC5, ESPN, MBD3, MAPKBP1, LHX1, SMURF2, MYO6, TRAF7, FOS, F2R,
MARK4, RNF31, CCND1, ARHGEF6, PPP1R12A, TULP3, HOXB3, PPP2R5C, MAP3K8, VEGFB, PKN3, IKZF2, NCOA3, SIN3A, SCN1A, TLK1, TNFRSF19, HOXB8, PAK2, CCL2, PRKD1, NKX3-1, CIDEB, PIK3R2, ANKRD6,
BMP2, MAP3K11, CDK3, SOCS3, DLX5, GPS2, TP63, ZDHHC13, TRAF4, CER1, MTA2, MASP1, GAK, MAP2K7, CDKL1, MAK, CHRNA3, ESR2, JAK1, DAG1, MAP3K5, TBK1, CCL3, MEIS2, TLR5,
ANKRD65, APC, BMP10, MAPK14, MAPK10, PSKH1, BCL9L, CREB1, FZR1, PRKD2, CTBP1, AGT, NFIC, SOX2, ING2, PSMD10, DCC, GHR, DAPK1, HOXA3, DDX39B, CSK, IKBKG, FXN, HOXB4,
PEG10, TPD52L1, NOD1, DUSP10, MAPK9, CCNT1, CCNP, PPP1R12B, CD74, ALKBH8, STK3, PHLDA3, ANKRD40, ANK2, TNNI2, RIPK3, C2CD3, RIPK1, MAPK7, CCNA1, BARX1, PAX6, PHKG2, DDR2, MAPK6,
RBCK1, TRAF5, USP10, ESYT2, HIPK3, HOXA5, WNK2, JAK3, MAP3K7, CAMTA2, DRD2, TGFB3, LAMB1, IL6R, TP53, KSR1, WNK1, PAFAH1B1, XRCC4, SMAD5, ZIC1, SUPT5H, ULK2, BCL2L1, MAVS,
LMTK2, NOTCH1, NTF4, LIG4, H2AX, ROCK2, ELAVL1, RBL1, SNCB, ARRB2, DAXX, FES, CCNA2, EDA, PRKCB, ANKRD37, TFAP4, NTRK3, TEC, ELANE, ESR1, HOXC10, FOXN3, SUMO1, VAPA,
BRSK2, SQSTM1, HNF1A, SLC22A5, BCOR, TGFB2, SRPK1, KLK14, GATA4, TERF1, NCK1, RAD51, ONECUT2, HIPK1, PAK1, INPPL1, HLX, TLR4, YWHAZ, SOCS6, IRS1, ANKMY2, MED1, TOP2A, INSR,
TBCE, DAND5, ONECUT1, TRAF3, PLCG1, CDKN1C, CDX2, GRB2, MYBL2, MAPK3, INPP5D, COPB1, SNCA, HOXC8, GRK5, CACNB4, PSEN1, PARD6A, TSHZ3, GOLGA4, MYB, MAFG, LTBP3, MINK1, STK24,
BARD1, LIMK2, ANKRD52, LYN, AURKC, CIT, PIK3R1, YWHAE, PKN1, CSTB, FGFR3, CASP3, CCNO, FLNA, PRKCI, ADD1, PDPK1, SH2D3C, XRCC5, PHKG1, MLH1, CDX4, ZNF8, NEK6, PEA15,
THOC1, TNF, ANKRD55, NECTIN1, CD4, SUMO3, FBXW7, HOXD10, IFT88, PARP1, MAPK8IP2, F11, XIAP, GSK3A, CSNK2A1, DUSP9, CDKN1A, ALX1, MAP2K6, ENG, LATS2, CNKSR3, PELI1, MAP4K1, BIRC7,
BAZ2A, HS3ST5, ERBB3, HDAC2, CLN8, MARK3, PTCH1, TLR3, EDA2R, YWHAG, MKNK2, OBSCN, PTK2, PDCD4, MAP2K3, PRKG2, UIMC1, IL1A, DRD4, NR6A1, ERC1, SPEG, UBE2N, EP300, SPTBN1,
VCP, SMC1A, LCK, PRKCH, NR4A2, ATM, MARK1, VSX2, GCLM, STAT1, CCNG1, NECTIN2, VAV2, LGALS12, BABAM1, BRCC3, NODAL, ANKRD49, GRK1, EFNB3, ERN2, BRCA1, GSC, THRA, PPARG,
HNRNPK, CAMK2G, CDK13, ADAM17, TP53BP2, ERBB2, THOC5, ANKRD27, TAB2, HOXB7, CASP8, PRRX2, ZEB1, HCFC1, KAT5, EPHA1, HDAC1, OTX1, VRK3, NTRK1, PAK4, SNRK, SKIL, NOTCH4, TAB1,
EGFR, NOG, ILF3, TAF11, ITCH, VPS54, PRKCZ, SHC1, BCL10, NFKBID, ANKRD16, CITED2, HMGB2, PDX1, FLT1, HTRA1, MAPK1, TSSK6, THOC2, LHX5, HERC2, PRKCQ, MTOR, MAP2K5, IRAK1,
VTN, NEK10, RSF1, NUAK2, BARHL1, JUN, PDCD6IP, DUSP3, PRKACA, ZEB2, CUL2, PIM1, AP2A1, TNFRSF21, SMARCA4, ANKS1A, CHRNA1, TTK, MARK2, SMO, PRKCD, GDNF, KMT2D, CAMKK1, PIM2,
ZYX, STAT3, ACVR2A, BMP6, GAS1, HMGB1, DISP1, PRKCA, SMARCB1, AIFM1, F10, GML, UBR5, SERBP1, AKT3, NOD2, GIT2, CHMP4B, H2BC21, ANKK1, AKT1, TAOK3, ACVR2B, USP9X, TLK2,
TRH, DERL1, BCL3, BMX, GPC3, USP28, FGF9, CHEK1, STAT5A, BRAF, GRM2, F2, NPAS4, STK11, MID1, KCNMA1, JMY, DLX6, PRKCE, NLK, TGFBR2, MIB1, HOXD13, TCF3, CCNB1,
TSHR, EZR, IL17F, APP, LEMD3, MBD4, PRPF40A, WWP2, TGFBR1, PLA2G1B, TAOK1, RB1, CILK1, DSTYK, RGMA, MAP3K9, CIDEA, HHIP, TNNC1, XRCC6, UACA, VDR, ALX4, SLA2, EPHA4,
CDIP1, SOST, SP100, PRDM16, MAP3K3, CRKL, PTK2B, WWP1, CACNA1A, SF3B2, ZDHHC17, AKT1S1, NCK2, SYK, YWHAQ, VCAM1, MAP3K10, SIK3, RPS6KA3, RELA, YWHAB, TBXT, FGF12, PRKAR1B, STRADB,
ICAM1, HOXA11, NCOR2, ACVRL1, STK25, ING4, NPM1, IKBKB, MEOX2, TLR7, ATP1A2, IRS2, CRK, SENP2, PIM3, BCORL1, NEDD4, BAG3, PITX3, MIB2, CSNK1D, ASB15, DYRK2, SRPK2, SIK2,
NKX2-2, RTKN, SNX6, TESK1, BCL2, AAK1, PTEN, CSNK1A1, IL6ST, EIF2AK3, SMAD1, AKTIP, TRAF1, CDKN2B, CCND2, CAMK1G, MEN1, RXRA, GREM1, DDX39A, STK36, ARHGEF2, MECP2, TAP2, DNAJC5,
UBP1, HOXB9, RARA, AEN, RET, SNCG, ANKRD24, CCNE1, SMAD6, ASPN, MED13, RPS27L, HES1, ZFHX3, KALRN, PRKN, SGK2, TNFRSF1A, HOXD9, CEP63, RGS3, TP53INP1, FRS2, LDB1, ZBTB4,
RAB23, LIMK1, CHD7, OS9, SPTBN4, CRX, EPB41, MDM2, LTBP4, HSPA8, SUFU, EMX1, NKX2-5, RHOA, NEK9, MAPK12, SON, FADD, NFKBIA, PRKD3, SMAD3, NOTCH2, FST, PSIP1, DRD3,
SBNO2, AGRP, ERBB4, CAMKK2, PRDX1, GAA, ADRB2, HDAC5, DIABLO, GSK3B, PLK2, MATK, TAOK2, CBL, NRAS, CTBP2, MSX2, PML, TGFB1I1, TTF1, SIRT1, DMBX1, SIX1, SORBS3, HOXB1,
MAP3K13, MEF2C, IKBKE, IFT52, DAPK3, CAV1, CUL3, NRBP2, CHUK, IBTK, NCOR1, NKX6-1, GRB10, GDF2, SFN, LATS1, TGFB1, SMURF1, TANC1, BMP4, SF3B1, RNF25, HGS, SMARCC2, FER,
NFIA, SENP1, NUAK1, IKZF4, FOXO1, RTN4, MAP2K4, FOXF1, POLR2A, CREBBP, PROP1, XAF1, TPCN1, CASK, GRIN1, CXCL1, TNKS, TNNT1, CCL5, ADD2, ZFYVE9, TGIF1, CARTPT, DGKZ, KLK6,
NFKB1, TSSK1B, ITGA2, ANKRD50, NEDD4L, TLR9, CFLAR, CITED1, TARBP2, HOXA13, FUT8, TLR2, HOMER1, PTPRK, PLS3, FGFR2, DLG1, TSSK2, RANBP9, STK17A, WWTR1, VAV1, DLX1, ULK1, MTDH,
TEK, MYLK, FSTL3, CFD, PKMYT1, CDON, STMN3, WWC1, CDK5, TNFSF11, MSH2, MACF1, BRCA2, ANKRD17, KAT2B, TNNT3, ITPR1, ANKRD28, HOXC11, BTK, ATR, UBE2D3, ZMIZ2, HOXA4, TSHZ1,
NPHS1, F7, CSNK2A2, CNPPD1, ILK, MAP2K2, IFI16, CARD11, PRDX3, HOXB2, CAMK2D, RIPK2, RBPMS, HDAC7, RASA1, SIAH2, NBN, KDM1A, CHRNB2, PAX1, GLI3, ATXN1, BAZ1B, LEF1, SHH,
NKX2-1, ZNF189, XRCC2, BAG5, WSB1, PHF21A, GLRB, CDK2, MAP3K2, FURIN, CTSG, NEFL, FEM1B, SIAH1, GIT1, ERN1, ATN1, FOXO4, HOXA7, HCK, CDK1, MAP4K3, LTBR, HUS1, ROCK1,
CUL1, SRMS, TRIM28, CAMK2B, TRAF2, RPS6KA1, RPS6KA5, MAP3K14, MAP4K5, HSP90AB1, CSNK2B, CDK6, CDK9, KLHL1, PRRX1, CCNT2, IRAK3, GIPC1, NREP, SMAD9, TLE1, BTRC, DAPK2, THRAP3, BCAR1,
TNS3, PDGFRB, PPP1R13B, CHRND, PTPRF, AKT2, MAPKAPK5, BMPR2, JUP, PIN1, ASB16, CALCOCO2, ACVR1B, KDR, EPHA5, MAX, HOXC6, RAD23B, SP1, LGI4, MAPKAPK2, FASLG, GTSE1, ATP2A1, PRKCG,
UBD, OPRD1, CDKN2A, TANC2, RUNX1, MAP3K12, IRAK2, TNIK, TRIB1, THOC6, MASP2, CUL5, ARRB1, IGF1R, SEMA4C, ATXN7, CDK7, BMPER, ITGA8, MRTFB, POU2F3, ALB, PRKAA1, SGK3, SH3RF1,
HSPA4, PSMD4, PLG, UBE3A, STK17B, HTT, CUL4A, CD8A, STK4, TRIB2, CDK4, RPS6KA2
